GO term: mRNA 3'-end processing
Species: Danio rerio
Database: Gene Ontology annotations
Description: Any process involved in forming the mature 3' end of an mRNA molecule.
Identifier: GO:0031124
Synonyms: mRNA 3' end processing
Parent terms: is a mRNA processing; is a RNA 3'-end processing
Child terms with annotated genes: mRNA 3'-end processing by stem-loop binding and cleavage (4); mitochondrial mRNA 3'-end processing (1); mRNA alternative polyadenylation (2); co-transcriptional mRNA 3'-end processing, cleavage and polyadenylation pathway (5)
Aspect: biological process
Evidence codes: IBA biological aspect of ancestor; IEA electronic annotation; ISS sequence or structural similarity

Genes annotated directly (3):
- rprd1b (regulation of nuclear pre-mRNA domain containing 1B): involved in, IBA
- tent2 (terminal nucleotidyltransferase 2): involved in, ISS; IBA
- nudt21 (nudix hydrolase 21): involved in, IEA; ISS

Genes annotated directly: involved in, IEA (7):
- cstf1 (cleavage stimulation factor subunit 1)
- cpsf1 (cleavage and polyadenylation specific factor 1)
- cstf2 (cleavage stimulation factor subunit 2)
- clp1 (cleavage factor polyribonucleotide kinase subunit 1)
- cstf3 (cleavage stimulation factor subunit 3)
- wdr33 (WD repeat domain 33)
- ssu72 (SSU72 homolog, RNA polymerase II CTD phosphatase)

Further genes annotated to more specific terms (7):
si:dkey-240k8.1 cpsf6 angel2 slbp si:dkey-240k8.2 tut1 fip1l1b
